CIZ1
Homo sapiens, Harmonizome dataset Pathway Commons Protein-Protein Interactions

CDKN1A interacting zinc finger protein 1. The protein encoded by this gene is a zinc finger DNA binding protein that interacts with CIP1, part of a complex with cyclin E. The encoded protein may regulate the cellular localization of CIP1. Several transcript variants encoding different isoforms have been found for this gene. [provided by RefSeq, Apr 2012] (NCBI Entrez Gene Database, 25792)

Link: http://www.ncbi.nlm.nih.gov/gene/25792
Set type: interacting protein
Association: protein-protein associations from low-throughput or high-throughput protein-protein interaction data
Measurement: association by data aggregation

Genes (416):
RCOR1, PPP2CB, DHX15, RPL6, TXN, KRT13, BEND5, ILF3, RPS8, HSPA1L, HNRNPA1, SRPX, GABARAP, UBC, DGAT2L7P, NONO, MTHFD1L, SAFB2, SRSF4, HNRNPH1, SDHA, TLK1, GABARAPL2, DDX5, PDCD6IP,
EIF5A, FYCO1, CFL1, RBM22, ACTA2, AGO3, SRSF10, RPL8, DNAJA1, TRIM28, TECR, EIF5A2, GPHN, ARB2A, NSMAF, RPL14, SACK1D, COPB1, KDM1A, DENND3, ALDH1B1, PIP, DYNC1H1, RPL18A, DCAF7,
DHX9, MTHFD1, SRSF2, KNSTRN, GRWD1, MAT2A, RBM15B, HNRNPH3, SMARCC2, EFTUD2, TMEM160, KRT14, RPL31, MAP1B, CLINT1, C1QBP, KRT27, ATG4B, ELAVL1, MRPS22, YAE1, RPL18, KRT2, RTCB, PRKDC,
KRT10, HSPA8, EEF1G, DOCK7, PLOD1, SH3KBP1, MTPAP, CCT7, CCT2, ATG7, SEC24B, SEC61A1, ATG4A, CLTC, PKM, CHTOP, MTAP, SF3B3, DDX3X, STRN, TUBA1C, RUVBL2, HNRNPUL1, SRSF3, ACTBL2,
ZNF638, PPIA, SF3A1, FLNC, SSBP1, EML3, MOV10, DYNLRB1, UBA52, CLTCL1, RPL13, RPS3, MAP7D1, PCNA, DNAJC7, HSPA9, BAG4, DYNLL1, HSP90AB1, HNRNPCL1, RBM3, EEF2, SPAG5, KRT5, CDKN1A,
HNRNPU, EEF1A2, TAF15, SNRPD1, DDX17, TRA2A, RPL11, TIA1, DLAT, KPNA2, RASSF1, EEF1A1, SET, RPLP2, FLG2, MAP1A, IQCB1, RPS9, AMPD1, MARS1, PRDX3, CAD, MORC3, TLK2, GAPDH,
LGALS3BP, MAP1LC3A, VIM, MATR3, FBXO38, GFAP, RUVBL1, H2BC21, ZNF609, PRPF39, ERH, PPP2CA, FOXK1, HSPH1, COXFA4, GSTP1, SPTAN1, BUB3, PDCD6, FBXO30, RBMX, RCBTB1, DYNC1LI1, HNRNPUL2, AGO2,
HNRNPAB, CREB3L2, MOB4, HSP90AA1, KHSRP, SNRPE, NUCLEOLIN, SFPQ, PPA1, MYCBP2, IFFO2, HNRNPL, HSPA4, ZMYM3, ZMYM2, TRPS1, HSPA6, TUBB4B, SLC25A13, RPL3, YLPM1, PRDX6, DAP3, PDCD10, AGGF1,
SH3BP4, EXOSC2, DEFA1, SRP9, AGO1, KLHL12, RCOR3, DARS1, RPS16, HNRNPK, DHX8, TUFM, RPS13, MYO1B, UPF2, GMDS, DAZAP1, HNRNPA3, KRT71, ATP5F1A, BMI1, EPRS1, RCC2, SNRPC, MRPS14,
SNRNP200, TP53BP1, AIFM1, APOBEC3B, RPLP1, RASSF5, HNRNPD, RPL5, IQGAP2, PPP1CC, NEK9, FUS, KYAT3, TIMM50, SLC25A5, NRF1, CSNK2A1, CCT5, EWSR1, THOC6, RPL38, CCT4, CYP2C8, MASTL, DDX1,
GMPS, HNRNPM, POFUT2, HNRNPDL, SNRPG, S100A9, FASN, NME1, ZNF326, GRB2, RPL4, ACTB, SERBP1, RBMXL2, PRKCI, SYNCRIP, KANK2, CSTB, SRRM2, GART, MAP4, FOXK2, IGF2BP1, HADHA, NFKB1,
RNPS1, TUBB2A, STRN3, HACD3, TNRC6B, HNRNPA0, PIGR, HNRNPH2, ALB, RBBP6, KRT1, C18orf32, PRPF6, STRBP, RBM14, MAP1S, NAP1L1, PURA, TUBA3C, ZCCHC8, PDIA6, HADHB, NUP214, STRN4, PDXK,
PRDX1, CSNK2A2, MPO, TRIM41, HDAC2, DSP, RPS17, NIPSNAP1, PABPC1, PEF1, MRPS11, DLD, MSH6, DYNLL2, ENO2, SKP1, CKB, RPS14, KRT75, SRSF9, RPLP0, HSPB1, RRP1, TRIM21, SRSF1,
HNRNPF, NCOA5, STK4, PPP2R1A, KRT9, MDH2, HNRNPR, ATG3, TFG, SAMHD1, PLOD3, NPM1, SAFB, PCMT1, TARDBP, MCCC2, SEC23A, HSPA5, XRN2, IRS4, CTTNBP2NL, ZMYM4, HSP90AB2P, CPSF6, PRKAR2A,
HSPA7, ILF2, GLCCI1, ATP1A1, KRT24, DDX20, HSPA1B, CTPS1, RPL21, KHDRBS1, DNAJC10, TUBB, TUBA4A, HNRNPA2B1, SNRPD3, TPR, TCP1, DYNC2I2, AHCY, F8, KEAP1, SRRT, STK25, UBE2L3, NIPSNAP2,
LRRC47, DYNC2I1, CCT6A, HNRNPC, CCT8, SQSTM1, STRIP1, PSMB5, TIAL1, IQSEC1, SLC25A6, MIF, PHGDH, LTV1, RPS20, MCM3, PRPF38B, SLC25A3, STK3, RPS4X, RPS2, HMMR, LTF, RBM12B, PTBP1,
KANK1, NEK1, SPTBN1, ATP5F1B, OAT, RBM15, TUBB1, SSR4, ALDH3A2, AMBRA1, TRAP1, DYNC1I2, PRDX2, SRSF7, DYNC1LI2, HSPA4L
